Organism: Rattus norvegicus
Source: PANTHER Pathway, Enrichment Map gene sets
Note: members projected from human orthologs

Genes (14):
- Txn2 (thioredoxin 2)
- Egln2 (egl-9 family hypoxia-inducible factor 2)
- Vhl (von Hippel-Lindau tumor suppressor)
- Akt3 (AKT serine/threonine kinase 3)
- Mtor (mechanistic target of rapamycin kinase)
- Akt2 (AKT serine/threonine kinase 2)
- Txn1 (thioredoxin 1)
- Akt1 (AKT serine/threonine kinase 1)
- Crebbp (CREB binding lysine acetyltransferase)
- Rorc (RAR-related orphan receptor C)
- Egln3 (egl-9 family hypoxia-inducible factor 3)
- Arnt (aryl hydrocarbon receptor nuclear translocator)
- Egln1 (egl-9 family hypoxia-inducible factor 1)
- Hif1a (hypoxia inducible factor 1 subunit alpha)

Pathway: Hypoxia response via HIF activation
Identifier: P00030
